microRNA set: cellular response to leukemia inhibitory factor (GO:1990830)
Species: Homo sapiens
Database: miEAA, GO Annotations indirect mature

microRNAs (207):
hsa-let-7a-3p, hsa-let-7b-3p, hsa-let-7c-3p, hsa-let-7f-1-3p, hsa-let-7f-2-3p, hsa-miR-1-3p, hsa-miR-101-3p, hsa-miR-1185-1-3p, hsa-miR-1185-2-3p, hsa-miR-122-3p, hsa-miR-1233-5p, hsa-miR-1234-3p, hsa-miR-124-3p, hsa-miR-1245b-3p, hsa-miR-125b-5p, hsa-miR-1270, hsa-miR-1292-3p, hsa-miR-1304-5p, hsa-miR-134-3p, hsa-miR-144-3p, hsa-miR-149-5p, hsa-miR-16-1-3p, hsa-miR-17-5p, hsa-miR-1827, hsa-miR-186-5p,
hsa-miR-190a-3p, hsa-miR-1910-3p, hsa-miR-1914-3p, hsa-miR-193b-3p, hsa-miR-198, hsa-miR-19a-3p, hsa-miR-19b-3p, hsa-miR-203a-5p, hsa-miR-20b-3p, hsa-miR-2113, hsa-miR-2117, hsa-miR-218-5p, hsa-miR-219a-5p, hsa-miR-224-3p, hsa-miR-2467-3p, hsa-miR-25-3p, hsa-miR-26a-5p, hsa-miR-27b-3p, hsa-miR-30a-3p, hsa-miR-30c-1-3p, hsa-miR-30c-2-3p, hsa-miR-30c-5p, hsa-miR-30d-3p, hsa-miR-30e-3p, hsa-miR-3133,
hsa-miR-3154, hsa-miR-3163, hsa-miR-3174, hsa-miR-3177-5p, hsa-miR-3184-5p, hsa-miR-32-5p, hsa-miR-320e, hsa-miR-329-5p, hsa-miR-335-3p, hsa-miR-34a-3p, hsa-miR-34a-5p, hsa-miR-34b-3p, hsa-miR-34c-5p, hsa-miR-3611, hsa-miR-3612, hsa-miR-3613-3p, hsa-miR-3614-5p, hsa-miR-3662, hsa-miR-3668, hsa-miR-3678-3p, hsa-miR-371a-5p, hsa-miR-371b-5p, hsa-miR-372-5p, hsa-miR-373-5p, hsa-miR-377-5p,
hsa-miR-3924, hsa-miR-3929, hsa-miR-3942-3p, hsa-miR-3945, hsa-miR-410-3p, hsa-miR-423-5p, hsa-miR-4257, hsa-miR-4265, hsa-miR-4277, hsa-miR-4282, hsa-miR-4296, hsa-miR-4302, hsa-miR-4322, hsa-miR-4434, hsa-miR-4445-5p, hsa-miR-4477a, hsa-miR-4478, hsa-miR-449a, hsa-miR-449b-5p, hsa-miR-4516, hsa-miR-4531, hsa-miR-4536-3p, hsa-miR-4537, hsa-miR-4641, hsa-miR-4648,
hsa-miR-4649-3p, hsa-miR-4654, hsa-miR-4662a-3p, hsa-miR-4663, hsa-miR-4695-5p, hsa-miR-4722-5p, hsa-miR-4728-3p, hsa-miR-4753-3p, hsa-miR-4761-3p, hsa-miR-4763-5p, hsa-miR-4768-3p, hsa-miR-4769-5p, hsa-miR-4778-5p, hsa-miR-4782-3p, hsa-miR-4789-5p, hsa-miR-485-5p, hsa-miR-486-3p, hsa-miR-493-3p, hsa-miR-5007-3p, hsa-miR-501-5p, hsa-miR-5010-3p, hsa-miR-5011-5p, hsa-miR-508-3p, hsa-miR-5094, hsa-miR-5100,
hsa-miR-517a-3p, hsa-miR-517b-3p, hsa-miR-517c-3p, hsa-miR-5194, hsa-miR-522-3p, hsa-miR-539-5p, hsa-miR-548a-3p, hsa-miR-548ae-3p, hsa-miR-548aj-3p, hsa-miR-548aq-3p, hsa-miR-548ar-3p, hsa-miR-548av-3p, hsa-miR-548az-3p, hsa-miR-548c-3p, hsa-miR-548e-3p, hsa-miR-548f-3p, hsa-miR-548g-3p, hsa-miR-548x-3p, hsa-miR-550b-3p, hsa-miR-551b-5p, hsa-miR-5683, hsa-miR-5689, hsa-miR-5692a, hsa-miR-5696, hsa-miR-5703,
hsa-miR-577, hsa-miR-578, hsa-miR-579-3p, hsa-miR-582-5p, hsa-miR-584-3p, hsa-miR-597-3p, hsa-miR-6086, hsa-miR-615-3p, hsa-miR-616-5p, hsa-miR-620, hsa-miR-636, hsa-miR-642a-3p, hsa-miR-642b-3p, hsa-miR-6499-3p, hsa-miR-650, hsa-miR-6500-3p, hsa-miR-6505-3p, hsa-miR-6511a-5p, hsa-miR-655-5p, hsa-miR-664b-3p, hsa-miR-665, hsa-miR-6730-3p, hsa-miR-6731-5p, hsa-miR-6732-3p, hsa-miR-6734-5p,
hsa-miR-6735-3p, hsa-miR-6738-5p, hsa-miR-6746-5p, hsa-miR-6759-5p, hsa-miR-6766-3p, hsa-miR-6770-5p, hsa-miR-6771-5p, hsa-miR-6778-5p, hsa-miR-6788-5p, hsa-miR-6796-5p, hsa-miR-6805-5p, hsa-miR-6808-5p, hsa-miR-6809-3p, hsa-miR-6835-3p, hsa-miR-6840-3p, hsa-miR-6878-5p, hsa-miR-6884-5p, hsa-miR-6893-5p, hsa-miR-7-5p, hsa-miR-7107-5p, hsa-miR-7114-5p, hsa-miR-7159-3p, hsa-miR-7160-5p, hsa-miR-7162-3p, hsa-miR-7850-5p,
hsa-miR-8077, hsa-miR-8085, hsa-miR-888-3p, hsa-miR-921, hsa-miR-940, hsa-miR-942-3p, hsa-miR-98-3p
